# regulation of nuclear cell cycle DNA replication

Organism: Canis lupus familiaris
Source: Gene Ontology annotations
Aspect: biological process
Evidence codes: IEA electronic annotation

Any process that modulates the frequency, rate or extent of The DNA-dependent DNA replication that occurs in the nucleus of eukaryotic organisms as part of the cell cycle.

Genes annotated directly (2):
- DACH1 (dachshund family transcription factor 1): involved in, IEA
- NUGGC (nuclear GTPase, germinal center associated): involved in, IEA

Further genes annotated to more specific terms (5):
DBF4B, INO80, A0A8I3N6F7, CDC7, GMNN

Identifier: GO:0033262
Synonyms: regulation of DNA replication involved in S phase; regulation of DNA replication involved in S-phase
Parent terms: is a regulation of cell cycle process; is a regulation of DNA-templated DNA replication
Regulates: regulates nuclear DNA replication
Child terms with annotated genes: positive regulation of nuclear cell cycle DNA replication (4); negative regulation of nuclear cell cycle DNA replication (1); regulation of mitotic cell cycle DNA replication (1)
